# cataract 15 multiple types

Organism: Danio rerio
Source: Alliance of Genome Resources disease annotations
Evidence codes: IEA electronic annotation

A cataract that has material basis in heterozygous mutation in the MIP gene on chromosome 12q13.

Associated genes (2):
- mipa (major intrinsic protein of lens fiber a): implicated via orthology, IEA based on MIP (Hsa), Mip (Mmu)
- mipb (major intrinsic protein of lens fiber b): implicated via orthology, IEA based on MIP (Hsa), Mip (Mmu)

Identifier: DOID:0110251
Synonyms: CTRCT15; MIP-RELATED CONDITION
Parent terms: is a autosomal dominant disease; is a cataract
